Set: SPINT1-AS1
Species: Homo sapiens
Database: Enrichr library lncHUB lncRNA Co-Expression
Set type: genes whose expression correlates most with the named gene across public RNA-seq samples
Resource: https://amp.pharm.mssm.edu/lnchub/

Genes (100):
ABHD11, ANAPC15, AP1M2, ARHGAP8, ARRDC1, ATP5IF1, B3GALT4, BCL7C, BICDL2, BSPRY, C10orf95, C11orf52, C1orf210, C2orf15, CCDC24, CDC50B, CDS1, CHCHD1, CIB1, CLDN3, CLDN7, CNKSR1, COQ4, COX14, CRACR2B,
CRB3, DHRS3, DNAJC4, DNAL4, DPM3, DTNB, ECI1, ELMO3, EPS8L1, FAAH, FAAH2, FAM174B, FKBP2, FSCN2, GDPGP1, GSTO2, ILDR1, INO80B-WBP1, ISCA2, JMJD7, KDF1, KRTCAP3, LCN12, LRTOMT, MACROD1,
MFSD6L, MPG, NOXA1, NUDT14, NUDT16L1, NUDT22, OVOL2, PPDPF, PRKCD, PRR5-ARHGAP8, PRRG2, PRSS8, PTRHD1, PWWP2B, PYM1, RAB25, RABEP2, RPL24, SERF2, SH3GLB2, SMDT1, SMIM22, SNX22, SPINT1, STAP2,
STXBP2, SVIP, SWI5, SYNE4, SYTL1, TLE5, TMC4, TMCO4, TMED3, TMEM125, TMEM134, TMEM141, TMEM179B, TMEM219, TMEM223, TMEM265, TRPT1, TSTD1, UQCC3, UQCR10, VAMP8, WBP1, ZBTB42, ZNF524, ZNHIT2
